# uteroplacental insufficiency

Organism: Rattus norvegicus
Source: PTMsigDB
Category: disease-associated sites curated by PhosphoSitePlus

Proteins with sites that go up (4):
- Irs1 (insulin receptor substrate 1): S612 up; PMID 16940436
- Mapk1 (mitogen activated protein kinase 1): T183 up; Y185 up; PMID 16940436
- Nr3c1 (nuclear receptor subfamily 3, group C, member 1): S232 up; PMID 16002560
- Mapk3 (mitogen activated protein kinase 3): T203 up; Y205 up; PMID 16940436
